Cell type: Cytotoxic T cell, Undefined, Gastric Cancer
Species: Mus musculus
Database: CellMarker 2.0
Cell Ontology: CL:0000910
Papers: Epigenetic promoter alterations in GI tumour immune-editing and resistance to immune checkpoint inhibition. Gut 2021 (PMID 34433583)
Tissue: Undefined
Condition: Gastric Cancer

Marker genes (2):
- Cd8a (CD8 subunit alpha): experiment (PMID 34433583)
- Prf1 (perforin 1 (pore forming protein)): experiment (PMID 34433583)
